Gene group: Non-coding RNAs (part 2 of 4)
Species: Homo sapiens
Database: HGNC gene groups
Description: A non-coding RNA (ncRNA) is a functional RNA molecule that is not translated into a protein. Less-frequently used synonyms are non-protein-coding RNA (npcRNA), non-messenger RNA (nmRNA) and functional RNA (fRNA). The term small RNA (sRNA) is often used for short bacterial ncRNAs. The DNA sequence from which a non-coding RNA is transcribed is often called an RNA gene.  Non-coding RNA genes include highly abundant and functionally important RNAs such as transfer RNA (tRNA) and ribosomal RNA (rRNA), as well as RNAs such as snoRNAs, microRNAs, siRNAs, snRNAs, exRNAs, and piRNAs and the long ncRNAs that include examples such as Xist and HOTAIR (see here for a more complete list of ncRNAs). The number of ncRNAs encoded within the human genome is unknown, however recent transcriptomic and bioinformatic studies suggest the existence of thousands of ncRNAs., but see Since many of the newly identified ncRNAs have not been validated for their function, it is possible that many are non-functional. References: PMID:32090359.
Identifier: HGNC group 475
Child terms with annotated genes: MicroRNAs (MIR) (1912); Transfer RNAs (TR) (611); Long non-coding RNAs (6695); Small nucleolar RNAs (564); Ribosomal RNAs (64); Small nuclear RNAs (51); Piwi-interacting RNA clusters (PIRC) (114); Vault RNAs (VTRNA) (6); RNAs, Ro60-associated Y (RNY) (4); Small NF90 (ILF3) associated RNAs (SNAR) (28)

Long non-coding RNAs, continued:
BEAN1-AS1, BEGAIN-AS1, BEND4-AS1, BEND7-DT, BET1-AS1, BETALINC1, BFSP2-AS1, BGLT3, BHLHE22-AS1, BHLHE40-AS1, BICD1-AS1, BICRA-AS1, BICRA-AS2, BIN3-IT1, BIRC6-AS1, BIRC6-AS2, BISPR, BLACE, BLK-AS1, BLTP3B-DT, BMAL2-AS1, BMF-AS1, BMNCR, BMP2K-AS1, BMP2K-DT,
BMP7-AS1, BMP8B-AS1, BMPR1B-DT, BNAT1, BNC1-AS1, BNC2-AS1, BOK-AS1, BOLA3-DT, BPESC1, BRCA1-OT1, BRINP3-DT, BRPF3-AS1, BRSK1-AS1, BRWD1-AS1, BRWD1-IT1, BSG-AS1, BSN-AS1, BSN-DT, BST1-AS1, BTBD3-AS1, BTBD9-AS1, BTF3-DT, BTG1-DT, BTG2-DT, BTG3-AS1,
BUD13-DT, BZW1-AS1, C10orf67-AS1, C10orf71-AS1, C10orf95-AS1, C12orf42-AS1, C12orf75-AS1, C16orf46-AS1, C16orf46-DT, C16orf95-DT, C1orf167-AS1, C1orf21-DT, C1QTNF1-AS1, C1QTNF3-DT, C1QTNF7-AS1, C1QTNF9-AS1, C1RL-AS1, C2-AS1, C21orf91-OT1, C2CD4D-AS1, C2CD5-AS1, C2orf49-DT, C2orf74-AS1, C4A-AS1, C4B-AS1,
C5-OT1, C5orf15-DT, C5orf34-AS1, C6orf47-AS1, C8orf34-AS1, CA3-AS1, CABP1-DT, CABP7-DT, CABYR-AS1, CACNA1B-AS1, CACNA1B-AS2, CACNA1C-AS3, CACNA1C-AS4, CACNA1C-IT1, CACNA1C-IT3, CACNA1G-AS1, CACNA2D1-AS1, CACNA2D3-AS1, CACNB1-AS1, CACNB2-AS1, CACNB2-AS2, CACNG2-DT, CACSTL1, CACTIN-AS1, CADM1-AS1,
CADM2-AS1, CADM2-AS2, CADM3-AS1, CAHM, CALCRL-AS1, CALHM2-AS1, CALHM6-AS1, CALML3-AS1, CAMK2D-AS1, CAMK2G-AS1, CAMSAP1-DT, CAMTA1-AS1, CAMTA1-AS2, CAMTA1-AS3, CAMTA1-DT, CAMTA1-IT1, CAMTA2-AS1, CAPN1-AS1, CAPN10-DT, CAPN15-AS1, CAPN9-AS1, CAPS2-AS1, CAPSL-DT, CARD11-AS1, CARD8-AS1,
CARHSP1-DT, CARINH, CARMAL, CARMN, CARNMT1-AS1, CARS1-AS1, CASC11, CASC15, CASC16, CASC17, CASC18, CASC19, CASC2, CASC20, CASC21, CASC22, CASC23, CASC6, CASC8, CASC9, CASK-AS1, CASZ1-AS1, CATED, CATIP-AS1, CATIP-AS2,
CAV2-DT, CAVIN2-AS1, CBARP-DT, CBLL1-AS1, CBR1-AS1, CBR3-AS1, CBR4-DT, CBSLR, CBX7-AS1, CCAT1, CCAT2, CCBE1-AS1, CCDC110-AS1, CCDC112-DT, CCDC13-AS1, CCDC13-AS2, CCDC140, CCDC144NL-AS1, CCDC146-AS1, CCDC148-AS1, CCDC149-AS1, CCDC15-DT, CCDC18-AS1, CCDC183-AS1, CCDC192-AS1,
CCDC26, CCDC28A-AS1, CCDC33-AS1, CCDC39-AS1, CCDC54-AS1, CCDC86-AS1, CCDC88C-DT, CCDC90B-AS1, CCDST, CCEPR, CCL3-AS1, CCL5-AS1, CCM2L-AS1, CCN2-AS1, CCND2-AS1, CCNG2-AS1, CCNH-AS1, CCNI-AS1, CCNI-AS2, CCNI-DT, CCNO-DT, CCNT2-AS1, CCNY-AS1, CCR5AS, CCSER1-AS1,
CCT5-AS1, CCT6A2P, CCT6A3P, CD101-AS1, CD109-AS1, CD200R1L-AS1, CD27-AS1, CD2AP-DT, CD2BP2-DT, CD300LD-AS1, CD38-AS1, CD44-AS1, CD44-DT, CD63-AS1, CD81-AS1, CD82-AS1, CD84-AS1, CDC20-DT, CDC37L1-DT, CDC42-AS1, CDC42-IT1, CDC42BPB-AS1, CDC42EP3-AS1, CDH10-AS2, CDH12-AS1,
CDH12-AS2, CDH12-AS3, CDH12-AS4, CDH12-AS5, CDH13-AS1, CDH13-AS2, CDH18-AS1, CDH18-AS2, CDH18-AS3, CDH2-AS1, CDH23-AS1, CDH3-AS1, CDH4-AS1, CDH4-AS2, CDH8-AS1, CDK13-DT, CDK20-AS1, CDK5R2-AS1, CDK6-AS1, CDKN1A-AS1, CDKN2A-AS1, CDKN2B-AS1, CDR2-DT, CDRT3, CDRT7,
CDRT8, CDS1-AS1, CDYL-AS1, CEACAM16-AS1, CEBPA-DT, CEBPB-AS1, CECR3, CECR7, CECR9, CEDORA, CELF2-AS1, CELF2-AS2, CELF2-AS3, CELF2-AS4, CELF2-DT, CELF6-AS1, CENATAC-AS1, CENATAC-DT, CENPH-DT, CENPN-AS1, CEP135-AS1, CEP152-AS1, CEP192-DT, CEP250-AS1, CEP63-AS1,
CEP72-DT, CEP83-DT, CERNA1, CERNA2, CERNA3, CEROX1, CERS2-AS1, CERS3-AS1, CERS6-AS1, CETN3-AS1, CFAP100-DT, CFAP184-OT1, CFAP20-AS1, CFAP20DC-AS1, CFAP20DC-DT, CFAP299-AS1, CFAP418-AS1, CFAP44-AS1, CFAP58-DT, CFAP61-AS1, CFAP65-AS1, CFAP95-DT, CFAP97D1-AS1, CFLAR-AS1, CFTR-AS1,
CFTR-AS2, CHAER1, CHASERR, CHD1-DT, CHD4-AS1, CHFR-DT, CHIC2-DT, CHILL1, CHKA-DT, CHKB-DT, CHL1-AS1, CHL1-AS2, CHLSN-AS1, CHMP1B-AS1, CHMP3-AS1, CHN2-AS1, CHODL-AS2, CHRM1-AS1, CHRM3-AS1, CHRM3-AS2, CHROMR, CHSY3-AS1, CHUK-DT, CIBAR1-DT, CIRBP-AS1,
CISTR, CKAP2-DT, CKMT2-AS1, CLASP1-AS1, CLCA4-AS1, CLCN7-AS1, CLDN10-AS1, CLDND1-AS1, CLEC12A-AS1, CLIP1-AS1, CLK3-AS1, CLLU1, CLLU1-AS1, CLMAT3, CLN8-AS1, CLNK-AS1, CLNK-AS2, CLNK-AS3, CLNK-DT, CLOCK-AS1, CLPTM1L-DT, CLSPN-AS1, CLSPN-DT, CLSTN2-AS1, CLVS1-AS1,
CLYBL-AS1, CLYBL-AS2, CLYBL-AS3, CMKLR2-AS, CMTM2-AS1, CMYA5-AS1, CNDP1-AS1, CNGB3-AS1, CNIH3-AS1, CNIH3-AS2, CNN3-DT, CNNM3-DT, CNOT10-AS1, CNOT6L-DT, CNPY2-AS1, CNTFR-AS1, CNTN4-AS1, CNTN4-AS2, CNTNAP1-AS1, CNTNAP2-AS1, CNTNAP5-DT, COA6-AS1, COCH-AS1, COL15A1-AS1, COL18A1-AS1,
COL18A1-AS2, COL1A2-AS1, COL23A1-AS1, COL25A1-AS1, COL25A1-AS2, COL25A1-DT, COL4A2-AS1, COL4A2-AS2, COL5A1-AS1, COL6A2-DT, COLCA1, COMETT, COMMD10-AS1, COMMD10-AS2, COMMD8-DT, COP1-DT, COPB2-DT, COPDA1, COPG2IT1, COPS8-DT, COQ7-DT, CORIN-AS1, CORO1A-AS1, COSMOC, COTL1-AS1,
COX10-DT, COX18-DT, COXFA4L3-AS1, CPB2-AS1, CPEB1-AS1, CPEB2-DT, CPLANE1-AS1, CPLX1-AS1, CPMER, CPNE2-DT, CPNE8-AS1, CPS1-IT1, CPVL-AS1, CPVL-AS2, CPXM2-AS1, CR1-AS1, CRACD-AS1, CRADD-AS1, CREB3L2-AS1, CRIM1-DT, CRK-AS1, CRMA, CRNDE, CRPPA-AS1, CRTC3-AS1,
CRYGN-AS1, CSAD-AS1, CSE1L-DT, CSGALNACT1-AS1, CSGALNACT2-DT, CSMD2-AS1, CSNK1G2-AS1, CSNK1G3-AS1, CSRP1-AS1, CSRP3-AS1, CSTF3-DT, CT62, CT66, CT69, CT70, CT75, CTBP1-AS, CTBP1-DT, CTCF-DT, CTDP1-DT, CTDSP2-AS1, CTDSPL2-DT, CTIF-AS1, CTNNA1-AS1, CTNNA2-AS1,
CTNNA3-AS1, CTNNBIP1-AS1, CTNND2-AS1, CTNS-AS1, CTTN-DT, CTXN2-AS1, CTXN3-AS1, CUEDC1-AS1, CUL9-AS1, CWC27-AS1, CXCL13-AS1, CXCL3-AS1, CXXC4-AS1, CXXC5-AS1, CYKILR, CYLD-AS1, CYLD-AS2, CYMP-AS1, CYP17A1-AS1, CYP1B1-AS1, CYP26C1-DT, CYP2U1-AS1, CYP3A4-AS1, CYP4A22-AS1, CYP51A1-AS1,
CYRIB-AS1, CYTOR, CYYR1-AS1, CZIB-DT, DAAM2-AS1, DAB1-AS1, DACOR1, DACT3-AS1, DAGARR, DALIR, DANCR, DANT1, DANT2, DAOA-AS1, DAP-DT, DAPK1-IT1, DAPP1-AS1, DARS1-AS1, DBET, DBH-AS1, DBX2-AS1, DCAF12-AS1, DCAF8-DT, DCHS1-AS1, DCHS2-AS1,
DCST1-AS1, DCTN1-AS1, DCTN6-DT, DCUN1D2-AS, DCXR-DT, DDC-AS1, DDHD1-DT, DDIT4-AS1, DDIT4L-AS1, DDN-AS1, DDR1-DT, DDX11-AS1, DDX19A-DT, DDX25-AS1, DDX39B-AS1, DDX3ILA1, DDX59-AS1, DELEC1, DENND1A-AS1, DENND2B-AS1, DENND3-AS1, DENND5B-AS1, DENND6A-AS1, DENND6A-DT, DEPDC1-AS1,
DEPDC1-AS2, DEPDC1B-DT, DEPTOR-AS1, DGAT2-DT, DGCR11, DGCR5, DGUOK-AS1, DHCR24-DT, DHCR7-DT, DHDDS-AS1, DHH-AS1, DHRS4-AS1, DHRSX-IT1, DHX33-DT, DHX35-DT, DHX9-AS1, DIAPH1-AS1, DIAPH1-AS2, DIAPH2-AS1, DIAPH3-AS1, DIAPH3-AS2, DICER1-AS1, DINOL, DIO2-AS1, DIO3OS,
DIP2A-DT, DIP2A-IT1, DIP2C-AS1, DIP2C-AS2, DIP2C-AS3, DIRC1, DIRC3, DIS3L-AS1, DISC1-IT1, DISC1FP1, DISC2, DKK2-AS1, DKK2-AS2, DLEU1, DLEU1-AS1, DLEU2, DLEU2L, DLEU7-AS1, DLG1-AS1, DLG2-AS1, DLG2-AS2, DLG3-AS1, DLG5-AS1, DLGAP1-AS1, DLGAP1-AS2,
DLGAP1-AS3, DLGAP1-AS4, DLGAP1-AS5, DLGAP1-AS6, DLGAP2-AS1, DLGAP4-AS1, DLX1-AS1, DLX2-DT, DLX6-AS1, DM1-AS, DMD-AS3, DMP1-AS1, DMTF1-AS1, DMXL1-DT, DNAAF3-AS1, DNAH17-AS1, DNAH5-AS1, DNAH5-AS2, DNAH8-AS1, DNAH8-DT, DNAJA2-DT, DNAJA4-DT, DNAJB5-DT, DNAJB8-AS1, DNAJC18-AS1,
DNAJC21-AS1, DNAJC27-AS1, DNAJC3-DT, DNAJC6-AS1, DNAJC9-AS1, DNM3-IT1, DNM3OS, DNMBP-AS1, DNMT3L-AS1, DNPEP-AS1, DOCK1-AS1, DOCK4-AS1, DOCK6-AS1, DOCK7-DT, DOCK8-AS1, DOCK8-AS2, DOCK9-AS1, DOCK9-DT, DOT1L-AS1, DPH1-AS1, DPH5-DT, DPH6-DT, DPP10-AS1, DPP10-AS2, DPP10-AS3,
DPP3-DT, DPP4-DT, DPP6-AS1, DPP9-AS1, DPY19L3-DT, DPYD-AS1, DPYD-AS2, DPYD-IT1, DRAIC, DRAM1-AS1, DSCAM-AS1, DSCAM-IT1, DSCAS, DSCR10, DSCR4, DSCR4-IT1, DSCR8, DSCR9, DSEL-AS1, DSG1-AS1, DSG2-AS1, DSP-AS1, DST-AS1, DTD1-AS1, DTHD1-AS1,
DTNA-AS1, DTNB-AS1, DTNBP1-AS1, DUBR, DUSP5-DT, DUT-AS1, DYM-AS1, DYNC1LI2-DT, DYNLL2-DT, DYNLRB2-AS1, DYRK3-AS1, E2F3-IT1, E2F5-DT, EAF1-AS1, EBF3-AS1, ECE1-AS1, ECI1-AS1, ECI2-DT, EDIL3-DT, EDNRB-AS1, EDRF1-AS1, EDRF1-DT, EEF1A1-AS1, EFCAB10-AS1, EFCAB13-DT,
EFCAB14-AS1, EFCAB2-AS1, EFCAB6-AS1, EFCAB6-DT, EFHD2-AS1, EFNA5-AS1, EGFLAM-AS1, EGFLAM-AS2, EGFLAM-AS3, EGFLAM-AS4, EGFLAM-AS5, EGFLAM-AS6, EGFLAM-AS7, EGFR-AS1, EGILA, EGLN3-AS1, EGOT, EGR3-AS1, EHBP1-AS1, EHD4-AS1, EHHADH-AS1, EHMT2-AS1, EIF1AX-AS1, EIF2AK3-AS1, EIF2AK3-DT,
EIF2B5-DT, EIF3J-DT, EIF5-DT, EIPR1-IT1, ELAVL4-AS1, ELDR, ELF2-DT, ELF3-AS1, ELFN1-AS1, ELFN2-AS1, ELMO1-AS1, ELN-AS1, ELOA-AS1, ELOVL2-AS1, ELOVL6-AS1, ELP4-AS1, EMB-AS1, EMC1-AS1, EMC3-AS1, EMCN-AS1, EMICERI, EML2-AS1, EML4-AS1, EML6-AS1, EMSLR,
EMSY-DT, EMX2OS, EN2-DT, ENAM-AS1, ENEMAL, ENHO-AS1, ENO1-AS1, ENOX1-AS1, ENOX1-AS2, ENOX2-AS1, ENTPD1-AS1, ENTPD3-AS1, ENTPD4-DT, EOGT-DT, EOLA1-DT, EOLA2-DT, EP300-AS1, EPB41L1-AS1, EPB41L3-AS1, EPB41L4A-AS1, EPB41L4A-AS2, EPB41L4A-AS3, EPB41L4A-DT, EPC1-AS1, EPC1-AS2,
EPCAM-DT, EPCART, EPCIP-AS1, EPHA1-AS1, EPHA2-AS1, EPHA5-AS1, EPHA5-AS2, EPIC1, EPIST, EPM2A-DT, EPN2-AS1, EPN2-IT1, EPS15-AS1, ERAP1-AS1, ERBIN-DT, ERC1-AS1, ERC2-AS1, ERC2-IT1, ERCC6L2-AS1, ERCC8-AS1, EREG-AS1, ERI3-IT1, ERICD, ERICH2-DT, ERICH3-AS1,
ERICH6-AS1, ERLNC1, ERRFI1-DT, ESAM-AS1, ESRG, ETNK1-DT, ETS1-AS1, ETS2-AS1, ETV5-AS1, ETV7-AS1, EUDAL, EVA1A-AS, EVL-AS1, EVX1-AS, EWSAT1, EXO5-DT, EXOC1-AS1, EXOC1L-AS1, EXOC3-AS1, EXOSC10-AS1, EXTL3-AS1, EYA2-AS1, EYA4-AS2, EZR-AS1, F10-AS1,
F10-AS2, F11-AS1, F2R-AS1, FABP6-AS1, FAF1-AS1, FALEC, FAM106A, FAM106B, FAM106C, FAM111A-DT, FAM131B-AS1, FAM131B-AS2, FAM135A-AS1, FAM138A, FAM138B, FAM138C, FAM138D, FAM138E, FAM138F, FAM13A-AS1, FAM13B-AS1, FAM151B-DT, FAM153A-AS1, FAM157A, FAM157B,
FAM157C, FAM157D, FAM167A-AS1, FAM168A-AS1, FAM169A-AS1, FAM170B-AS1, FAM171A1-AS1, FAM171B-AS1, FAM174A-DT, FAM181A-AS1, FAM182A, FAM182B, FAM193B-DT, FAM197Y2, FAM197Y3, FAM197Y4, FAM197Y5, FAM197Y6, FAM197Y7, FAM197Y8, FAM197Y9, FAM201A, FAM201B, FAM215A, FAM215B,
FAM218A, FAM222A-AS1, FAM223A, FAM223B, FAM224A, FAM224B, FAM225A, FAM225B, FAM226A, FAM226B, FAM230A, FAM230B, FAM230C, FAM230D, FAM230E, FAM230F, FAM230G, FAM230H, FAM230I, FAM230J, FAM238A, FAM238B, FAM238C, FAM239C, FAM242A,
FAM242B, FAM242C, FAM242D, FAM242E, FAM242F, FAM245A, FAM245B, FAM247A, FAM247B, FAM247C, FAM247D, FAM27B, FAM27C, FAM27D1, FAM27E2, FAM27E3, FAM27E4, FAM27E5, FAM30A, FAM30B, FAM30C, FAM3D-AS1, FAM41AY1, FAM41AY2, FAM41C,
FAM53B-AS1, FAM66A, FAM66B, FAM66C, FAM66D, FAM66E, FAM74A1, FAM74A3, FAM74A4, FAM74A6, FAM74A7, FAM78B-AS1, FAM81B-DT, FAM85A, FAM85B, FAM86B2-DT, FAM87A, FAM87B, FAM88B, FAM88C, FAM88D, FAM88E, FAM88F, FAM95A, FAM95B1,
FAM95C, FAM99A, FAM99B, FANK1-AS1, FAR1-IT1, FAR2-AS1, FARP1-AS1, FARS2-AS1, FARSA-AS1, FAS-AS1, FBN1-DT, FBXL17-AS1, FBXL19-AS1, FBXL7-AS1, FBXL7-AS2, FBXO16-AS1, FBXO3-DT, FBXO34-AS1, FBXO36-IT1, FBXO38-DT, FBXW7-AS1, FCHO1-AS1, FCHO2-DT, FCRL3-AS1, FENDRR,
FER-AS1, FER-AS2, FER1L6-AS1, FER1L6-AS2, FERRISR, FEZF1-AS1, FGD5-AS1, FGF10-AS1, FGF12-AS1, FGF12-AS2, FGF12-AS3, FGF13-AS1, FGF14-AS1, FGF14-AS2, FGF14-IT1, FGFBP3-AS1, FGGY-DT, FGL1-AS1, FHAD1-AS1, FHDC1-AS1, FHIP1A-DT, FIBCD1-AS1, FIGNL2-DT, FILIP1-AS1, FILNC1,
FIP1L1-AS1, FIRRE, FKBP14-AS1, FKBP8-AS1, FKTN-AS1, FLICR, FLNB-AS1, FLNC-AS1, FLRT2-AS1, FLVCR1-DT, FLVCR2-AS1, FLYWCH1-AS1, FMNL1-AS1, FMNL1-DT, FMO1-AS1, FMR1-AS1, FMR1-IT1, FN1-DT, FNDC1-AS1, FNDC1-IT1, FOCAD-AS1, FOLR1-AS1, FOS-AS1, FOSL2-AS1, FOXC2-AS1,
FOXCUT, FOXD1-AS1, FOXD3-AS1, FOXF2-DT, FOXG1-AS1, FOXK2-AS1, FOXL3-OT1, FOXN3-AS1, FOXN3-AS2, FOXN3-AS3, FOXN3-AS4, FOXO6-AS1, FOXP1-AS1, FOXP1-DT, FOXP1-IT1, FOXP4-AS1, FPASL, FRAS1-AS1, FREM2-AS1, FRG1-DT, FRGCA, FRMD3-AS1, FRMD4A-AS1, FRMD4A-AS2, FRMD4A-AS3,
FRMD6-AS1, FRMD6-AS2, FRMPD3-AS1, FRMPD4-AS1, FRY-AS1, FRYL-DT, FSIP2-AS1, FSTL4-AS1, FSTL4-AS2, FSTL4-AS3, FSTL5-AS1, FTCD-AS1, FTMT-DT, FTO-IT1, FTX, FUT8-AS1, FXYD6-AS1, FZD10-AS1, FZD4-DT, G2E3-AS1, GABARAPL1-AS1, GABPB1-AS1, GABPB1-IT1, GABRA2-AS1, GABRA3-AS1,
GABRA4-AS1, GABRA6-AS1, GABRG3-AS1, GABRG3-AS2, GACAT1, GACAT2, GACAT3, GAD1-AS1, GAK-AS1, GAL3ST2-AS1, GALM-AS1, GALNT13-AS1, GALNT16-AS1, GALNT18-AS1, GALNT7-AS1, GALNT7-DT, GALNT9-AS1, GALNTL6-AS1, GALNTL6-AS2, GALNTL6-AS3, GAPDH-AS1, GAPDH-DT, GAPLINC, GAR1-DT, GARS1-DT,
GAS1RR, GAS5, GAS5-AS1, GAS6-AS1, GAS6-DT, GAS8-AS1, GASAL1, GASK1B-AS1, GATA2-AS1, GATA3-AS1, GATA6-AS1, GATA6-AS2, GATB-AS1, GATD1-DT, GAU1, GBA3-AS1, GBX2-AS1, GCASPC, GCAWKR, GCC2-AS1, GCLC-AS1, GCSAML-AS1, GCSIR, GDF5-AS1, GDNF-AS1,
GEMIN7-AS1, GET4-AS1, GFOD1-AS1, GHET1, GHRLOS, GIHCG, GIRGL, GJD2-DT, GJD3-AS1, GJD4-AS1, GK-AS1, GK-IT1, GLCCI1-DT, GLIDR, GLIPR1-AS1, GLIS2-AS1, GLIS3-AS1, GLIS3-AS2, GLTC1, GLYATL1-AS1, GLYCTK-AS1, GMDS-DT, GNA14-AS1, GNA15-DT, GNAO1-DT,
GNAS-AS1, GNB1-DT, GNG12-AS1, GOLGA4-AS1, GOLGA6L9-OT1, GOLGA7B-DT, GOLPH3-DT, GORAB-AS1, GOSR2-DT, GOT1-DT, GP6-AS1, GPA33-AS1, GPAT4-AS1, GPBP1-DT, GPC1-AS1, GPC3-AS1, GPC5-AS1, GPC5-AS2, GPC5-IT1, GPC6-AS1, GPC6-AS2, GPM6A-AS1, GPN2-AS1, GPR155-DT, GPR158-AS1,
GPR176-DT, GPR50-AS1, GPR55-AS1, GPR84-AS1, GPRACR, GPRC5D-AS1, GPRIN3-AS1, GRAMD1A-AS1, GRAMD2B-AS1, GRAPL-AS1, GRASLND, GREB1L-AS1, GREB1L-DT, GREM1-AS1, GRHL2-DT, GRHL3-AS1, GRID1-AS1, GRID1-AS2, GRID2-AS1, GRIK1-AS1, GRIK1-AS2, GRIK1-AS3, GRK3-AS1, GRK4-AS1, GRK5-AS1,
GRK5-IT1, GRM3-AS1, GRM5-AS1, GRM7-AS1, GRM7-AS2, GRM7-AS3, GRM8-AS1, GRPEL2-AS1, GRSF1-AS1, GRTP1-AS1, GSC-DT, GSCAR, GSE1-AS1, GSEC, GSK3B-DT, GSN-AS1, GSTCD-AS1, GSTT1-AS1, GTF2A1-AS1, GTF2I-AS1, GTF3C2-AS1, GTF3C2-AS2, GTSCR1, GTSE1-DT, GUCY1B1-DT,
GUCY2C-AS1, GYG2-AS1, GZMH-AS1, GZMK-AS1, H1-10-AS1, H19, H2AZ1-DT, H2AZ2-DT, H2BC6-AS1, H3-3A-DT, H3Y2-AS1, HAFML, HAGLR, HAGLROS, HAND2-AS1, HAO2-IT1, HAPSTR2-OT1, HAR1A, HAR1B, HAS2-AS1, HAUS5-DT, HCCAT5, HCCS-DT, HCFC1-AS1, HCG11,
HCG14, HCG15, HCG18, HCG20, HCG21, HCG22, HCG23, HCG24, HCG25, HCG26, HCG27, HCG4, HCG4B, HCG9, HCN4-AS1, HCP5, HCP5B, HDAC11-AS1, HDAC2-AS2, HDAC3-AS1, HDAC4-AS1, HDAC4-AS2, HDAC4-AS3, HDAC9-AS1, HDHD5-AS1,
HDLBP-AS1, HEATR3-AS1, HEATR5A-DT, HEATR6-DT, HECTD2-AS1, HECW1-IT1, HECW2-AS1, HEIH, HELLPAR, HELZ-AS1, HEPFAL, HERC5-AS1, HERC6-AS1, HERPUD2-AS1, HEXA-AS1, HEXB-AS1, HEXD-IT1, HEXIM2-AS1, HEXIM2-AS2, HEY2-AS1, HFE-AS1, HHATL-AS1, HHIP-AS1, HID1-AS1, HIF1A-AS1,
HIF1A-AS2, HIPK1-AS1, HISLA, HIVEP2-DT, HK2-DT, HLA-DQA1-AS1, HLA-DQB1-AS1, HLA-F-AS1, HLCS-AS1, HLCS-IT1, HLF-AS1, HLMR1, HLTF-AS1, HLX-AS1, HM13-AS1, HMBOX1-IT1, HMGA2-AS1, HMGA2-AS2, HMGCS1-DT, HMGN3-AS1, HMMR-AS1, HMX1-AS1, HNF1A-AS1, HNF4A-AS1, HNRNPD-DT,
HNRNPK-AS1, HNRNPLL-AS1, HOMER1-DT, HOMER3-AS1, HOPX-AS1, HORMAD2-AS1, HOTAIR, HOTAIRM1, HOTTIP, HOXA-AS2, HOXA-AS3, HOXA10-AS, HOXA11-AS, HOXB-AS1, HOXB-AS2, HOXB-AS3, HOXB-AS4, HOXC-AS1, HOXC-AS2, HOXC-AS3, HOXC13-AS, HOXD-AS2, HPF1-DT, HPGD-AS2, HPN-AS1,
HPS1-AS1, HPSE-AS1, HPYR1, HRDAL, HRG-AS1, HS1BP3-IT1, HS3ST1-AS1, HS6ST2-AS1, HSALR1, HSD11B1-AS1, HSD17B1-AS1, HSD17B2-AS1, HSD17B3-AS1, HSDL2-AS1, HSH2D-AS1, HSPA12A-AS1, HSPA2-AS1, HSPA5-DT, HSPA9-AS1, HSPB8-AS1, HTR2A-AS1, HTR3E-AS1, HTR5A-AS1, HTRA1-AS1, HTRA3-AS1,
HTT-AS, HULC, HUNK-AS1, HUPCOS, HYDIN-AS1, HYI-AS1, HYMAI, HYOU1-AS1, IADEN, IATPR, IBA57-DT, ICA1-AS1, ICAM4-AS1, ICE1-DT, ICMT-DT, ID2-AS1, IDH1-AS1, IDH2-DT, IDH3B-DT, IDI2-AS1, IER2-AS1, IER3-AS1, IER5L-AS1, IFITM3-AS1, IFNG-AS1,
IFT70A-AS1, IFT74-AS1, IGBP1-AS1, IGBP1-AS2, IGF1R-AS2, IGF2-AS, IGF2BP2-AS1, IGFBP-AS1, IGFBP7-AS1, IGFL2-AS1, IGSF11-AS1, IGSF21-AS1, IGSF22-AS1, IKBKB-DT, IKBKE-AS1, IL10RB-DT, IL12A-AS1, IL12B-AS1, IL1R1-AS1, IL20RB-AS1, IL21-AS1, IL21R-AS1, IL2RA-AS1, IL2RB-AS1, IL3-AS1,
IL4-AS1, IL6-AS1, IL6R-AS1, IL6ST-DT, IL7R-AS1, ILF3-DT, ILRUN-AS1, ILVBL-AS1, IMPA2-AS1, INCR1, INE1, INE2, ING2-DT, ING5-AS1, INHBA-AS1, INKA2-AS1, INKILN, INO80-AS1, INO80D-AS1, INPP4B-AS1, INPP4B-AS2, INPP5B-AS1, INSIG1-DT, INSYN1-AS1, INTS12-AS1,
INTS6-AS1, INTS6L-AS1, INTS9-AS1, IPAN, IPO9-AS1, IQCA1-AS1, IQCC-AS1, IQCF5-AS1, IQCH-AS1, IQCJ-SCHIP1-AS1, IQCK-AS1, IQCM-AS1, IQGAP2-AS1, IQSEC3-AS1, IQSEC3-AS2, IQSEC3-AS3, IRAG1-AS1, IRAIN, IRF2-DT, IRS4-AS1, IRX1-AS1, IRX2-AS1, IRX2-DT, IRX3-AS1, IRX4-AS1,
IRX4-DT, ISL1-DT, ISLR2-AS1, ISM1-AS1, ISOC1-AS1, ITCH-AS1, ITCH-IT1, ITFG1-AS1, ITFG1-AS2, ITFG2-AS1, ITGA1-AS1, ITGA2-AS1, ITGA2-AS2, ITGA6-AS1, ITGA9-AS1, ITGAE-AS1, ITGAL-AS1, ITGB1-DT, ITGB2-AS1, ITGB5-AS1, ITGB8-AS1, ITIH4-AS1, ITPK1-AS1, ITPKB-AS1, ITPKB-IT1,
ITPR1-DT, ITPR2-AS2, ITPR3-AS1, ITPRID2-DT, ITPRIP-AS1, ITPRIPL2-AS1, IUR1, JADE2-AS1, JADRR, JAKMIP1-AS1, JAKMIP1-DT, JAKMIP2-AS1, JAKMIP3-AS1, JARID2-AS1, JARID2-DT, JAZF1-AS1, JDP2-AS1, JMJD1C-AS1, JMJD1C-AS2, JPX, JRKL-AS1, JTB-DT, JUN-DT, KAAG1, KANK1-AS1,
KANSL1-AS1, KANSL1L-AS1, KAT6A-AS1, KAZALD1-DT, KAZN-AS1, KBTBD11-AS1, KBTBD11-OT1, KBTBD6-DT, KCNA6-AS1, KCNAB1-AS1, KCNAB1-AS2, KCNB2-AS1, KCNC4-DT, KCND3-AS1, KCND3-IT1, KCNH1-IT1, KCNH7-AS1, KCNIP1-AS1, KCNIP1-AS2, KCNIP1-OT1, KCNIP2-AS1, KCNIP4-AS1, KCNIP4-AS2, KCNIP4-AS3, KCNIP4-DT,
KCNIP4-IT1, KCNJ2-AS1, KCNJ5-AS1, KCNJ6-AS1, KCNJ8-AS1, KCNK10-AS1, KCNK15-AS1, KCNMA1-AS1, KCNMA1-AS2, KCNMA1-AS3, KCNMB2-AS1, KCNN2-AS1, KCNQ1-AS1, KCNQ1DN, KCNQ1OT1, KCNQ2-AS1, KCNQ5-AS1, KCNQ5-DT, KCNQ5-IT1, KCTD13-DT, KCTD14-AS2, KCTD21-AS1, KDM2B-DT, KDM4A-AS1, KDM5C-IT1,
KDM5D-DT, KDM7A-DT, KDNBY, KDR-AS1, KDSR-DT, KHDC1-AS1, KIAA0087, KIAA1191-AS1, KIAA1614-AS1, KIAA1671-AS1, KIAA2012-AS1, KIF18B-DT, KIF1C-AS1, KIF23-AS1, KIF25-AS1, KIF26A-DT, KIF26B-AS1, KIF26B-AS2, KIF26B-AS3, KIF3A-AS1, KIF5C-AS1, KIF9-AS1, KIFAP3-AS1, KILH, KIRREL1-IT1,
KIRREL3-AS1, KIRREL3-AS2, KIRREL3-AS3, KIRREL3-AS4, KIZ-AS1, KLC1-AS1, KLC2-AS1, KLC2-AS2, KLC4-AS1, KLF11-DT, KLF16-AS1, KLF2-DT, KLF3-AS1, KLF3-AS2, KLF7-IT1, KLF9-DT, KLHDC7B-DT, KLHL14-AS1, KLHL30-AS1, KLHL6-AS1, KLHL7-DT, KLRK1-AS1, KMT2E-AS1, KPNB1-DT, KRABD1-AS1,
KRT10-AS1, KRT7-AS, KRT73-AS1, KRT83-AS1, KRT84-AS1, KRT86-AS1, KRT86-AS2, KRTAP5-AS1, KTN1-AS1, KXD1-AS1, L1CAM-AS1, L3MBTL2-AS1, L3MBTL4-AS1, LACTB2-AS1, LALTOP, LAMA4-AS1, LAMA5-AS1, LAMC1-AS1, LAMP5-AS1, LAMTOR5-AS1, LANCL1-AS1, LAPTM4A-DT, LARGE-AS1, LARGE-IT1, LARGE1-AS1,
LARGE1-AS2, LARP4B-DT, LARRPM, LARS2-AS1, LASTR, LATS2-AS1, LBX1-AS1, LBX2-AS1, LCAL1, LCDR, LCIIAR, LCMT1-AS1, LCMT1-AS2, LCT-AS1, LDB2-AS1, LDLR-AS1, LDLRAD4-AS1, LDLRAD4-AS2, LDLRAD4-AS3, LEF1-AS1, LEISA1, LEMD1-AS1, LEMD1-DT, LENG8-AS1, LERFS,
LETM1-DT, LETR1, LGALS8-AS1, LGALSL-DT, LGI2-AS1, LGR4-AS1, LHFPL3-AS1, LHX1-DT, LHX2-AS1, LHX4-AS1, LHX5-AS1, LHX8-AS1, LIF-AS1, LIF-AS2, LIFR-AS1, LIG1-AS1, LILRB1-AS1, LIM2-AS1, LIMASI, LIMCH1-AS1, LIMCH1-AS2, LIMD1-AS1, LIMS1-AS1, LIN28B-AS1, LINC-ADAIN,
LINC-PINT, LINC-ROR, LINC00028, LINC00029, LINC00051, LINC00052, LINC00092, LINC00102, LINC00106, LINC00111, LINC00112, LINC00113, LINC00114, LINC00115, LINC00158, LINC00159, LINC00160, LINC00161, LINC00163, LINC00165, LINC00173, LINC00174, LINC00184, LINC00189, LINC00200,
LINC00205, LINC00207, LINC00208, LINC00210, LINC00216, LINC00221, LINC00222, LINC00226, LINC00229, LINC00235, LINC00237, LINC00239, LINC00240, LINC00242, LINC00243, LINC00244, LINC00251, LINC00254, LINC00260, LINC00261, LINC00265, LINC00269, LINC00272, LINC00273, LINC00276,
LINC00278, LINC00279, LINC00280, LINC00290, LINC00293, LINC00294, LINC00297, LINC00299, LINC00301, LINC00303, LINC00304, LINC00305, LINC00307, LINC00308, LINC00309, LINC00310, LINC00311, LINC00312, LINC00313, LINC00314, LINC00315, LINC00316, LINC00317, LINC00319, LINC00320,
LINC00322, LINC00323, LINC00324, LINC00326, LINC00327, LINC00328, LINC00330, LINC00331, LINC00332, LINC00333, LINC00334, LINC00336, LINC00339, LINC00342, LINC00343, LINC00345, LINC00347, LINC00348, LINC00349, LINC00351, LINC00352, LINC00353, LINC00354, LINC00355, LINC00358,
LINC00359, LINC00362, LINC00363, LINC00364, LINC00365, LINC00366, LINC00367, LINC00368, LINC00370, LINC00373, LINC00374, LINC00375, LINC00376, LINC00377, LINC00378, LINC00379, LINC00380, LINC00382, LINC00383, LINC00384, LINC00385, LINC00387, LINC00388, LINC00390, LINC00391,
LINC00392, LINC00393, LINC00395, LINC00396, LINC00397, LINC00398, LINC00399, LINC00400, LINC00402, LINC00404, LINC00408, LINC00410, LINC00411, LINC00412, LINC00415, LINC00421, LINC00423, LINC00424, LINC00426, LINC00427, LINC00428, LINC00430, LINC00431, LINC00433, LINC00434,
LINC00437, LINC00440, LINC00442, LINC00445, LINC00446, LINC00448, LINC00452, LINC00454, LINC00456, LINC00457, LINC00458, LINC00459, LINC00460, LINC00462, LINC00463, LINC00466, LINC00467, LINC00469, LINC00470, LINC00471, LINC00472, LINC00473, LINC00474, LINC00475, LINC00477,
LINC00479, LINC00482, LINC00484, LINC00485, LINC00486, LINC00487, LINC00488, LINC00489, LINC00491, LINC00492, LINC00494, LINC00498, LINC00499, LINC00501, LINC00502, LINC00504, LINC00506, LINC00507, LINC00508, LINC00511, LINC00513, LINC00515, LINC00517, LINC00518, LINC00519,
LINC00520, LINC00523, LINC00524, LINC00525, LINC00526, LINC00528, LINC00529, LINC00533, LINC00534, LINC00536, LINC00537, LINC00538, LINC00539, LINC00540, LINC00543, LINC00544, LINC00547, LINC00548, LINC00550, LINC00552, LINC00554, LINC00555, LINC00556, LINC00557, LINC00558,
LINC00559, LINC00561, LINC00562, LINC00563, LINC00564, LINC00566, LINC00567, LINC00570, LINC00571, LINC00572, LINC00574, LINC00575, LINC00578, LINC00581, LINC00582, LINC00583, LINC00587, LINC00588, LINC00589, LINC00592, LINC00593, LINC00595, LINC00596, LINC00597, LINC00598,
LINC00601, LINC00602, LINC00603, LINC00604, LINC00605, LINC00606, LINC00607, LINC00608, LINC00609, LINC00612, LINC00613, LINC00615, LINC00616, LINC00618, LINC00619, LINC00620, LINC00621, LINC00622, LINC00623, LINC00624, LINC00626, LINC00628, LINC00629, LINC00630, LINC00632,
LINC00635, LINC00636, LINC00639, LINC00640, LINC00641, LINC00642, LINC00644, LINC00645, LINC00648, LINC00649, LINC00652, LINC00654, LINC00656, LINC00658, LINC00659, LINC00661, LINC00662, LINC00663, LINC00664, LINC00665, LINC00667, LINC00668, LINC00670, LINC00671, LINC00673,
LINC00674, LINC00676, LINC00677, LINC00678, LINC00680, LINC00681, LINC00682, LINC00685, LINC00686, LINC00687, LINC00689, LINC00690, LINC00691, LINC00692, LINC00693, LINC00696, LINC00698, LINC00700, LINC00701, LINC00702, LINC00703, LINC00705, LINC00706, LINC00708, LINC00709,
LINC00710, LINC00824, LINC00836, LINC00837, LINC00838, LINC00839, LINC00840, LINC00841, LINC00842, LINC00844, LINC00845, LINC00847, LINC00850, LINC00851, LINC00852, LINC00853, LINC00856, LINC00857, LINC00858, LINC00861, LINC00862, LINC00863, LINC00865, LINC00867, LINC00868,
LINC00869, LINC00870, LINC00871, LINC00877, LINC00879, LINC00880, LINC00881, LINC00882, LINC00885, LINC00886, LINC00887, LINC00891, LINC00892, LINC00895, LINC00896, LINC00898, LINC00899, LINC00900, LINC00901, LINC00903, LINC00904, LINC00905, LINC00906, LINC00907, LINC00908,
LINC00910, LINC00911, LINC00917, LINC00919, LINC00920, LINC00921, LINC00922, LINC00923, LINC00924, LINC00926, LINC00927, LINC00928, LINC00929, LINC00930, LINC00933, LINC00934, LINC00937, LINC00938, LINC00939, LINC00940, LINC00941, LINC00942, LINC00943, LINC00944, LINC00945,
LINC00951, LINC00954, LINC00955, LINC00957, LINC00958, LINC00960, LINC00963, LINC00964, LINC00965, LINC00967, LINC00968, LINC00970, LINC00971, LINC00972, LINC00973, LINC00974, LINC00976, LINC00977, LINC00987, LINC00989, LINC00992, LINC00993, LINC00994, LINC00996, LINC00997,
LINC00999, LINC01000, LINC01001, LINC01002, LINC01003, LINC01005, LINC01007, LINC01010, LINC01011, LINC01012, LINC01013, LINC01014, LINC01015, LINC01016, LINC01018, LINC01019, LINC01020, LINC01022, LINC01023, LINC01028, LINC01029, LINC01030, LINC01031, LINC01033, LINC01034,
LINC01035, LINC01036, LINC01037, LINC01038, LINC01039, LINC01040, LINC01043, LINC01044, LINC01046, LINC01047, LINC01048, LINC01049, LINC01050, LINC01052, LINC01053, LINC01054, LINC01055, LINC01056, LINC01058, LINC01060, LINC01061, LINC01063, LINC01065, LINC01066, LINC01067,
LINC01068, LINC01069, LINC01070, LINC01072, LINC01074, LINC01075, LINC01076, LINC01077, LINC01078, LINC01079, LINC01080, LINC01081, LINC01082, LINC01085, LINC01087, LINC01088, LINC01089, LINC01090, LINC01091, LINC01093, LINC01094, LINC01095, LINC01096, LINC01097, LINC01098,
LINC01099, LINC01100, LINC01101, LINC01102, LINC01103, LINC01104, LINC01106, LINC01107, LINC01108, LINC01109, LINC01111, LINC01115, LINC01116, LINC01117, LINC01118, LINC01119, LINC01120, LINC01121, LINC01122, LINC01123, LINC01124, LINC01126, LINC01127, LINC01128, LINC01132,
LINC01133, LINC01134, LINC01138, LINC01139, LINC01140, LINC01141, LINC01142, LINC01143, LINC01144, LINC01145, LINC01147, LINC01148, LINC01149, LINC01150, LINC01151, LINC01152, LINC01153, LINC01157, LINC01159, LINC01160, LINC01162, LINC01163, LINC01164, LINC01165, LINC01166,
LINC01168, LINC01169, LINC01170, LINC01173, LINC01176, LINC01177, LINC01179, LINC01180, LINC01181, LINC01182, LINC01186, LINC01187, LINC01189, LINC01191, LINC01192, LINC01193, LINC01194, LINC01195, LINC01198, LINC01201, LINC01202, LINC01203, LINC01204, LINC01205, LINC01206,
LINC01208, LINC01209, LINC01210, LINC01213, LINC01214, LINC01215, LINC01216, LINC01217, LINC01218, LINC01219, LINC01220, LINC01221, LINC01222, LINC01224, LINC01226, LINC01227, LINC01228, LINC01229, LINC01231, LINC01232, LINC01233, LINC01234, LINC01235, LINC01237, LINC01239,
LINC01241, LINC01242, LINC01243, LINC01246, LINC01247, LINC01248, LINC01249, LINC01250, LINC01252, LINC01254, LINC01255, LINC01256, LINC01257, LINC01258, LINC01259, LINC01262, LINC01264, LINC01265, LINC01266, LINC01267, LINC01269, LINC01270, LINC01271, LINC01273, LINC01275,
LINC01276, LINC01277, LINC01278, LINC01280, LINC01281, LINC01282, LINC01283, LINC01284, LINC01285, LINC01287, LINC01288, LINC01289, LINC01290, LINC01291, LINC01297, LINC01298, LINC01299, LINC01300, LINC01301, LINC01303, LINC01304, LINC01305, LINC01307, LINC01309, LINC01310,
LINC01311, LINC01312, LINC01315, LINC01317, LINC01318, LINC01320, LINC01322, LINC01324, LINC01326, LINC01327, LINC01331, LINC01333, LINC01337, LINC01338, LINC01339, LINC01340, LINC01341, LINC01342, LINC01343, LINC01344, LINC01345, LINC01346, LINC01347, LINC01348, LINC01349,
LINC01350, LINC01352, LINC01353, LINC01354, LINC01355, LINC01356, LINC01359, LINC01360, LINC01361, LINC01362, LINC01363, LINC01364, LINC01365, LINC01366, LINC01370, LINC01372, LINC01375, LINC01376, LINC01377, LINC01378, LINC01381, LINC01385, LINC01386, LINC01387, LINC01388,
LINC01389, LINC01391, LINC01392, LINC01393, LINC01395, LINC01396, LINC01397, LINC01398, LINC01399, LINC01400, LINC01402, LINC01404, LINC01409, LINC01410, LINC01411, LINC01412, LINC01413, LINC01414, LINC01415, LINC01416, LINC01418, LINC01419, LINC01422, LINC01423, LINC01424,
LINC01425, LINC01426, LINC01427, LINC01428, LINC01429, LINC01430, LINC01431, LINC01432, LINC01433, LINC01435, LINC01436, LINC01438, LINC01440, LINC01441, LINC01442, LINC01443, LINC01444, LINC01445, LINC01446, LINC01447, LINC01448, LINC01449, LINC01450, LINC01451, LINC01455,
LINC01456, LINC01460, LINC01461, LINC01465, LINC01467, LINC01470, LINC01471, LINC01472, LINC01473, LINC01474, LINC01475, LINC01476, LINC01477, LINC01478, LINC01479, LINC01480, LINC01482, LINC01483, LINC01484, LINC01485, LINC01486, LINC01487, LINC01488, LINC01489, LINC01490,
LINC01491, LINC01492, LINC01493, LINC01495, LINC01496, LINC01497, LINC01498, LINC01499, LINC01500, LINC01501, LINC01502, LINC01503, LINC01504, LINC01505, LINC01506, LINC01507, LINC01508, LINC01509, LINC01511, LINC01512, LINC01514, LINC01515, LINC01516, LINC01517, LINC01518,
LINC01519, LINC01520, LINC01521, LINC01522, LINC01523, LINC01524, LINC01525, LINC01526, LINC01527, LINC01530, LINC01531, LINC01532, LINC01533, LINC01535, LINC01537, LINC01538, LINC01539, LINC01541, LINC01543, LINC01544, LINC01545, LINC01546, LINC01547, LINC01548, LINC01549,
LINC01550, LINC01551, LINC01553, LINC01554, LINC01555, LINC01556, LINC01559, LINC01560, LINC01561, LINC01562, LINC01563, LINC01564, LINC01565, LINC01566, LINC01567, LINC01569, LINC01570, LINC01571, LINC01572, LINC01574, LINC01579, LINC01580, LINC01581, LINC01582, LINC01583,
LINC01584, LINC01585, LINC01586, LINC01587, LINC01588, LINC01589, LINC01590, LINC01591, LINC01592, LINC01593, LINC01594, LINC01595, LINC01596, LINC01597, LINC01599, LINC01600, LINC01601, LINC01602, LINC01603, LINC01605, LINC01606, LINC01607, LINC01608, LINC01609, LINC01610,
LINC01611, LINC01612, LINC01613, LINC01614, LINC01615, LINC01616, LINC01617, LINC01618, LINC01619, LINC01620, LINC01621, LINC01622, LINC01623, LINC01624, LINC01625, LINC01626, LINC01627, LINC01628, LINC01629, LINC01630, LINC01632, LINC01633, LINC01634, LINC01635, LINC01637,
LINC01638, LINC01639, LINC01640, LINC01641, LINC01643, LINC01644, LINC01645, LINC01646, LINC01647, LINC01648, LINC01649, LINC01650, LINC01651, LINC01653, LINC01654, LINC01656, LINC01657, LINC01659, LINC01661, LINC01664, LINC01665, LINC01666, LINC01667, LINC01668, LINC01670,
LINC01671, LINC01672, LINC01673, LINC01674, LINC01675, LINC01676, LINC01677, LINC01678, LINC01679, LINC01680, LINC01681, LINC01682, LINC01683, LINC01684, LINC01685, LINC01686, LINC01687, LINC01688, LINC01689, LINC01690, LINC01691, LINC01692, LINC01694, LINC01695, LINC01696,
LINC01697, LINC01698, LINC01699, LINC01700, LINC01701, LINC01702, LINC01703, LINC01704, LINC01705, LINC01706, LINC01707, LINC01708, LINC01709, LINC01710, LINC01711, LINC01712, LINC01713, LINC01714, LINC01716, LINC01717, LINC01718, LINC01719, LINC01720, LINC01721, LINC01722,
LINC01723, LINC01724, LINC01725, LINC01726, LINC01727, LINC01728, LINC01730, LINC01732, LINC01733, LINC01734, LINC01735, LINC01736, LINC01737, LINC01738, LINC01739, LINC01740, LINC01741, LINC01742, LINC01743, LINC01744, LINC01745, LINC01746, LINC01747, LINC01748, LINC01749
